# loop of Henle development

Organism: Macaca mulatta
Source: Gene Ontology annotations
Aspect: biological process
Evidence codes: IEA electronic annotation

The process whose specific outcome is the progression of the loop of Henle over time, from its formation to the mature structure. The loop of Henle is a nephron tubule that connects the proximal convoluted tubule to the distal convoluted tubule.

Genes annotated directly (2):
- DLL1 (delta like canonical Notch ligand 1): involved in, IEA
- JAG1 (jagged canonical Notch ligand 1): involved in, IEA

Further genes annotated to more specific terms (7):
- PKD2 (polycystin 2, transient receptor potential cation channel)
- PKD1 (polycystin 1, transient receptor potential channel interacting)
- HES5 (hes family bHLH transcription factor 5)
- IRX1 (iroquois homeobox 1)
- IRX2 (iroquois homeobox 2)
- IRX3 (iroquois homeobox 3)
- UMOD (uromodulin)

Identifier: GO:0072070
Synonyms: intermediate tubule development
Parent terms: is a nephron tubule development
Child terms with annotated genes: ascending thin limb development (3); specification of loop of Henle identity (4); metanephric loop of Henle development (3)
